Pathway: Succinate Signalling During Inflammation
Species: Rattus norvegicus
Database: PathWhiz, Enrichment Map gene sets
Identifier: PW122149
Note: members projected from human orthologs

Genes (9):
Mapk1 Mapk3 Nos3 Creb1 Ikbkg Plcb1 Ikbkb Nfkb1 Prkca
